ABaraapa
Caenorhabditis elegans, Alliance of Genome Resources curated wild-type expression

embryonic cell

Identifier: WBbt:0005853
Parent terms: is a embryonic cell

Genes expressed here (6):
- egl-18 (Putative transcription factor egl-18): (Nematoda Life Stage, in situ reporter) PMID:11532911
- elt-6 (Transcription factor elt-6): (Nematoda Life Stage, in situ reporter) PMID:11532911
- hlh-2 (Helix-loop-helix protein hlh-2): (Nematoda Life Stage, immunohistochemistry) PMID:9187144
- pes-1 (Forkhead box protein pes-1): (Nematoda Life Stage, in situ reporter) PMID:8162851
- pha-4 (Defective pharyngeal development protein 4): (Nematoda Life Stage, immunohistochemistry) PMID:9649499
- ref-1 (Regulator of fusion ref-1): (Nematoda Life Stage, in situ reporter) PMID:16376329
